# gamma-glutamylcyclotransferase activity

Organism: Drosophila melanogaster
Source: Gene Ontology annotations
Aspect: molecular function
Evidence codes: IBA biological aspect of ancestor; IEA electronic annotation; ISS sequence or structural similarity

Catalysis of the reaction: (5-L-glutamyl)-L-amino acid = 5-oxoproline + L-amino acid.

Genes annotated directly (2):
- CG4306 (uncharacterized protein): enables, IEA; ISS; IBA
- CG32196 (uncharacterized protein): enables, IEA; ISS; IBA

Identifier: GO:0003839
Synonyms: (5-L-glutamyl)-L-amino-acid 5-glutamyltransferase (cyclizing); gamma-glutamyl-amino acid cyclotransferase activity; gamma-L-glutamylcyclotransferase activity; L-glutamic cyclase activity
Parent terms: is a amidine-lyase activity
